autosomal recessive primary microcephaly
Xenopus laevis, Alliance of Genome Resources disease annotations

A primary microcephaly characterized by microcephaly present at birth, where the brain is small but has normal architecture, and nonprogressive mental retardation that has material basis in an autosomal recessive mutation.

Identifier: DOID:0070296
Synonyms: MCPH; microcephalia vera; microcephaly vera; primary hereditary microcephaly; true microcephaly
Parent terms: is a autosomal recessive disease; is a primary microcephaly
Child terms with annotated genes: primary autosomal recessive microcephaly 20 (3); primary autosomal recessive microcephaly 21 (1); primary autosomal recessive microcephaly 22 (1); primary autosomal recessive microcephaly 23 (2); primary autosomal recessive microcephaly 24 (1); primary autosomal recessive microcephaly 25 (2); primary autosomal recessive microcephaly 28 (2); primary autosomal recessive microcephaly 29 (1); primary autosomal recessive microcephaly 30 (1); primary autosomal recessive microcephaly 31 (1); primary autosomal recessive microcephaly 15 (2); primary autosomal recessive microcephaly 7 (1); primary autosomal recessive microcephaly 14 (2); primary autosomal recessive microcephaly 5 (1); primary autosomal recessive microcephaly 19 (2); primary autosomal recessive microcephaly 8 (1); primary autosomal recessive microcephaly 13 (2); primary autosomal recessive microcephaly 12 (2); primary autosomal recessive microcephaly 1 (2); primary autosomal recessive microcephaly 3 (1); primary autosomal recessive microcephaly 11 (2); primary autosomal recessive microcephaly 17 (2); primary autosomal recessive microcephaly 16 (2); primary autosomal recessive microcephaly 6 (2); primary autosomal recessive microcephaly 4 (1); primary autosomal recessive microcephaly 9 (2); primary autosomal recessive microcephaly 2 with or without cortical malformations (1); primary autosomal recessive microcephaly 10 (2)
Evidence codes: IEA electronic annotation

Associated genes (7):
- aspm.L (abnormal spindle microtubule assembly L homeolog): implicated via orthology, IEA based on ASPM (Hsa)
- cpap.L (centrosome assembly and centriole elongation protein L homeolog): implicated via orthology, IEA based on CPAP (Hsa)
- cpapp.S: implicated via orthology, IEA based on CPAP (Hsa)
- knl1.S (kinetochore scaffold 1 S homeolog): implicated via orthology, IEA based on KNL1 (Hsa)
- mcph1.L (microcephalin 1 L homeolog): implicated via orthology, IEA based on MCPH1 (Hsa)
- mcph1.S (microcephalin 1 S homeolog): implicated via orthology, IEA based on MCPH1 (Hsa)
- wdr62.L (WD repeat domain 62 L homeolog): implicated via orthology, IEA based on WDR62 (Hsa)

Further genes annotated to more specific terms (38):
ankle2.L, ankle2.S, bub1.L, cdk4.S, cdk5rap2.L, cdk6.L, cdk6.S, cenpe.L, cenpe.S, cep135.L, cep152.L, cep152.S, cit.L, cit.S, copb2.L, copb2.S, kif14.L, kif14l.L, kif14l.S, mfsd2a.L, mfsd2a.S, ncapd2.S, ncapd3.L, ncaph.L, ncaph.S,
nup37.L, pdcd6ip.L, phc1.L, phc1.S, rrp7a.L, rrp7a.S, sass6.2.L, sass6.L, stil.L, trappc14.L, trappc14.S, znf335.L, znf335.S
